Organism: Homo sapiens
Source: miEAA, GO Annotations indirect mature

microRNAs (31):
hsa-let-7e-5p, hsa-miR-1228-3p, hsa-miR-1247-3p, hsa-miR-1285-3p, hsa-miR-1827, hsa-miR-1910-3p, hsa-miR-192-5p, hsa-miR-196a-3p, hsa-miR-215-5p, hsa-miR-298, hsa-miR-3187-5p, hsa-miR-3612, hsa-miR-455-3p, hsa-miR-4793-3p, hsa-miR-495-5p, hsa-miR-508-5p, hsa-miR-5189-5p, hsa-miR-612, hsa-miR-6499-3p, hsa-miR-650, hsa-miR-6511a-5p, hsa-miR-6512-3p, hsa-miR-6516-5p, hsa-miR-661, hsa-miR-6720-5p,
hsa-miR-6807-5p, hsa-miR-6849-3p, hsa-miR-6860, hsa-miR-766-3p, hsa-miR-7703, hsa-miR-939-3p

microRNA set: excitatory extracellular ligand-gated monoatomic ion channel activity (GO:0005231)
